abnormally localised primordial germ cell
Xenopus laevis, Xenbase phenotype annotations

An abnormally localised primordial germ cell.

Identifier: XPO:0126983
Synonyms: abnormal position of primordial germ cell

Genes whose perturbation gives this phenotype (2):
- grip2.L (glutamate receptor interacting protein 2 L homeolog): mRNA injection PMID:17936745; morpholino injection PMID:17936745
- grip2.S (glutamate receptor interacting protein 2 S homeolog): mRNA injection PMID:17936745; morpholino injection PMID:17936745
